Organism: Bos taurus
Source: Gene Ontology annotations
Aspect: biological process
Evidence codes: ISS sequence or structural similarity

Genes annotated directly (1):
- SH3RF1 (SH3 domain containing ring finger 1): involved in, ISS

Further genes annotated to more specific terms (23):
TBX21, NLRP3, CD69, KCNK18, RC3H2, NFKBIZ, EP300, BRD2, RC3H1, BOLA-DRA, NCKAP1L, JAK3, SMAD7, BCL6, ZC3H12A, SOCS5, FOXP3, LOXL3, IL23A, ASCL2, SOCS1, IL27, ANXA1

GO term: regulation of CD4-positive, alpha-beta T cell differentiation
Any process that modulates the frequency, rate, or extent of CD4-positive, alpha-beta T cell differentiation.
Identifier: GO:0043370
Synonyms: regulation of CD4-positive T lymphocyte differentiation; regulation of CD4-positive T-cell differentiation; regulation of CD4-positive T-lymphocyte differentiation; regulation of CD4-positive, alpha beta T cell differentiation; regulation of CD4-positive, alpha beta T lymphocyte differentiation; regulation of CD4-positive, alpha beta T-cell differentiation
Parent terms: is a regulation of alpha-beta T cell differentiation; is a regulation of CD4-positive, alpha-beta T cell activation
Regulates: regulates CD4-positive, alpha-beta T cell differentiation
Child terms with annotated genes: regulation of CD4-positive, CD25-positive, alpha-beta regulatory T cell differentiation (2); negative regulation of CD4-positive, alpha-beta T cell differentiation (13); positive regulation of CD4-positive, alpha-beta T cell differentiation (10); regulation of T-helper cell differentiation (20)
